RPS27
Homo sapiens, miEAA, miRTarBase mature

microRNAs (22):
- hsa-let-7e-5p
- hsa-miR-6088
- hsa-miR-1260b
- hsa-miR-502-3p
- hsa-miR-20a-5p
- hsa-miR-877-5p
- hsa-miR-320a-3p
- hsa-miR-455-3p
- hsa-miR-331-3p
- hsa-miR-1260a
- hsa-miR-143-3p
- hsa-miR-100-5p
- hsa-miR-8069
- hsa-miR-4698
- hsa-miR-4770
- hsa-miR-188-3p
- hsa-miR-16-5p
- hsa-miR-29b-2-5p
- hsa-miR-4301
- hsa-miR-636
- hsa-miR-3156-3p
- hsa-miR-4708-5p
